# hematopoietic stem cell differentiation

Organism: Sus scrofa
Source: Gene Ontology annotations
Aspect: biological process
Evidence codes: IEA electronic annotation

The process in which a relatively unspecialized cell acquires specialized features of a hematopoietic stem cell. A stem cell is a cell that retains the ability to divide and proliferate throughout life to provide progenitor cells that can differentiate into specialized cells.

Genes annotated directly: involved in, IEA (6):
BATF, SFRP1, SP7, UFL1, HOXB4, MLLT3

Identifier: GO:0060218
Synonyms: haematopoietic stem cell differentiation; haemopoietic stem cell differentiation; hemopoietic stem cell differentiation
Parent terms: is a hematopoietic progenitor cell differentiation; is a stem cell differentiation
